Organism: Xenopus tropicalis
Source: Gene Ontology annotations
Aspect: molecular function
Evidence codes: IBA biological aspect of ancestor

Genes annotated directly: enables, IBA (6):
- nr4a1
- rarb (retinoic acid receptor beta)
- nrip1
- nr4a3
- rarg (retinoic acid receptor gamma)
- rara (retinoic acid receptor alpha)

GO term: nuclear glucocorticoid receptor binding
Binding to a nuclear glucocorticoid receptor.
Identifier: GO:0035259
Parent terms: is a nuclear receptor binding
